# protein-macromolecule adaptor activity

Organism: Sus scrofa
Source: Gene Ontology annotations
Aspect: molecular function
Further genes annotated only to more specific terms: 505
Evidence codes: IBA biological aspect of ancestor; IDA direct assay; IEA electronic annotation; ISS sequence or structural similarity

An adaptor activity that brings together two or more macromolecules in contact, permitting those molecules to function in a coordinated way. The adaptor can bring together two proteins, or a protein and another macromolecule such as a lipid or a nucleic acid.

Genes annotated directly (5):
- AKIRIN2 (akirin 2): enables, ISS
- ATP1B1 (ATPase Na+/K+ transporting subunit beta 1): enables, IDA (occurs in sodium:potassium-exchanging ATPase complex; has input ATP1A1) PMID:19542013; IEA
- CD247 (CD247 molecule): enables, IEA; ISS
- CD3E (CD3 epsilon subunit of T-cell receptor complex): enables, IEA; ISS
- STXBP2 (syntaxin binding protein 2): enables, IEA; ISS (has input UniProtKB:O75558; has input UniProtKB:Q9BV40; has input UniProtKB:O00161; part of SNARE complex assembly; part of cytotoxic T cell degranulation)

Genes annotated directly: enables, IBA; IEA (23):
- NIPSNAP1 (nipsnap homolog 1)
- XK (X-linked Kx blood group antigen, Kell and VPS13A binding protein)
- APH1A (aph-1 homolog A, gamma-secretase subunit)
- PLIN1 (perilipin 1)
- STRIP1 (striatin interacting protein 1)
- PRPF31 (pre-mRNA processing factor 31)
- GRB14 (growth factor receptor bound protein 14)
- SRRT (serrate, RNA effector molecule)
- RPTOR (regulatory associated protein of MTOR complex 1)
- CNKSR1 (connector enhancer of kinase suppressor of Ras 1)
- EHD4 (EH domain containing 4)
- APH1B (aph-1 homolog B, gamma-secretase subunit)
- MCUR1 (mitochondrial calcium uniporter regulator 1)
- CHPF2 (chondroitin polymerizing factor 2)
- INTS6 (integrator complex subunit 6)
- TMEM81 (transmembrane protein 81)
- CHPF (chondroitin polymerizing factor)
- CCDC134 (coiled-coil domain containing 134)
- WIPI1 (WD repeat domain, phosphoinositide interacting 1)
- OSTC (oligosaccharyltransferase complex non-catalytic subunit)
- BECN1 (beclin 1)
- NUFIP1 (nuclear FMR1 interacting protein 1)
- ICE1 (interactor of little elongation complex ELL subunit 1)

Genes annotated directly: enables, IEA (121):
- ACAD9 (acyl-CoA dehydrogenase family member 9)
- AIMP2 (aminoacyl tRNA synthetase complex interacting multifunctional protein 2)
- AMFR (autocrine motility factor receptor)
- ARF6 (ADP ribosylation factor 6)
- ARHGAP26 (Rho GTPase activating protein 26)
- ARRB1 (arrestin beta 1)
- ARRB2 (arrestin beta 2)
- ATP1B2 (ATPase Na+/K+ transporting subunit beta 2)
- AXIN1 (axin 1)
- BAG3 (BAG cochaperone 3)
- BCL3 (BCL3 transcription coactivator)
- BFAR (bifunctional apoptosis regulator)
- BRCA2 (BRCA2 DNA repair associated)
- BRD9 (bromodomain containing 9)
- CACHD1 (cache domain containing 1)
- CALR (calreticulin)
- CAV2 (caveolin 2)
- CDYL (chromodomain Y like)
- CEP152 (centrosomal protein 152)
- CEP97 (centrosomal protein 97)
- CHIC2 (cysteine rich hydrophobic domain 2)
- CNTLN (centlein)
- CPT1A (carnitine palmitoyltransferase 1A)
- CRK (CRK proto-oncogene, adaptor protein)
- CSTPP1 (centriolar satellite-associated tubulin polyglutamylase complex regulator 1)
- DDX20 (DEAD-box helicase 20)
- DVL2 (dishevelled segment polarity protein 2)
- DVL3 (dishevelled segment polarity protein 3)
- DYNC1LI1 (dynein cytoplasmic 1 light intermediate chain 1)
- EXOC7 (exocyst complex component 7)
- FADD (Fas associated via death domain)
- FAF2 (Fas associated factor family member 2)
- FBXW7 (F-box and WD repeat domain containing 7)
- FREY1 (Frey regulator of sperm-oocyte fusion 1)
- FRMD4A (FERM domain containing 4A)
- FSCN1 (fascin actin-bundling protein 1)
- FSCN2 (fascin actin-bundling protein 2, retinal)
- FSCN3 (fascin actin-bundling protein 3)
- GAS6 (growth arrest specific 6)
- GATAD2A (GATA zinc finger domain containing 2A)
- GORAB (golgin, RAB6 interacting)
- GPHN (gephyrin)
- GRB10 (growth factor receptor bound protein 10)
- HCFC1 (host cell factor C1)
- HSPA8 (heat shock protein family A (Hsp70) member 8)
- INSC (INSC spindle orientation adaptor protein)
- IQCB1 (IQ motif containing B1)
- IQSEC2 (IQ motif and Sec7 domain ArfGEF 2)
- IRGQ (immunity related GTPase Q)
- IRS2 (insulin receptor substrate 2)
- JCHAIN (joining chain of multimeric IgA and IgM)
- KANK1 (KN motif and ankyrin repeat domains 1)
- KGD4 (alpha-ketoglutarate dehydrogenase subunit 4)
- LAMP2 (lysosomal associated membrane protein 2)
- MAD2L2 (mitotic arrest deficient 2 like 2)
- MAVS (mitochondrial antiviral signaling protein)
- MEN1 (menin 1)
- MICALL1 (MICAL like 1)
- MIMS2 (mitochondrial inner membrane scaffold 2)
- MIS18A (MIS18 kinetochore protein A)
- MLST8 (MTOR associated protein, LST8 homolog)
- MORC3 (MORC family CW-type zinc finger 3)
- MORN3 (MORN repeat containing 3)
- NCK1 (NCK adaptor protein 1)
- NCSTN (nicastrin)
- NEFL (neurofilament light chain)
- NLRP12 (NLR family pyrin domain containing 12)
- NOLC1 (nucleolar and coiled-body phosphoprotein 1)
- OPTN (optineurin)
- PAK4 (p21 (RAC1) activated kinase 4)
- PARD6A (par-6 family cell polarity regulator alpha)
- PCM1 (pericentriolar material 1)
- POLDIP2 (DNA polymerase delta interacting protein 2)
- PPP1R21 (protein phosphatase 1 regulatory subunit 21)
- PPP4R2 (protein phosphatase 4 regulatory subunit 2)
- PPTC7 (protein phosphatase targeting COQ7)
- PRPF6 (pre-mRNA processing factor 6)
- RAB11FIP3 (RAB11 family interacting protein 3)
- RAB3A (RAB3A, member RAS oncogene family)
- RACGAP1 (Rac GTPase activating protein 1)
- RAD50 (RAD50 double strand break repair protein)
- RAD54B (RAD54 homolog B)
- REV1 (REV1 DNA directed polymerase)
- RGPD4 (RANBP2 like and GRIP domain containing 4)
- RHOU (ras homolog family member U)
- SART3 (spliceosome associated factor 3, U4/U6 recycling protein)
- SH2D1A (SH2 domain containing 1A)
- SHARPIN (SHANK associated RH domain interactor)
- SIKE1 (suppressor of IKBKE 1)
- SLC35D3 (solute carrier family 35 member D3)
- SMDT1 (single-pass membrane protein with aspartate rich tail 1)
- SNAPIN (SNAP associated protein)
- SPACA6
- SQSTM1 (sequestosome 1)
- STAP1 (signal transducing adaptor family member 1)
- SUFU (SUFU negative regulator of hedgehog signaling)
- TASOR2 (transcription activation suppressor family member 2)
- TAX1BP1 (Tax1 binding protein 1)
- TCOF1 (treacle ribosome biogenesis factor 1)
- TIMM29 (translocase of inner mitochondrial membrane 29)
- TIRAP (TIR domain containing adaptor protein)
- TMA16 (translation machinery associated 16 homolog)
- TMEM70 (transmembrane protein 70)
- TOMM70 (translocase of outer mitochondrial membrane 70)
- TPGS1 (tubulin polyglutamylase complex subunit 1)
- TPGS2 (tubulin polyglutamylase complex subunit 2)
- TRADD (TNFRSF1A associated via death domain)
- TRAF1 (TNF receptor associated factor 1)
- TRAF2 (TNF receptor associated factor 2)
- TRAF3IP3 (TRAF3 interacting protein 3)
- TRAF6 (TNF receptor associated factor 6)
- TRIM17 (tripartite motif containing 17)
- TRIM32 (tripartite motif containing 32)
- TRIM6 (tripartite motif containing 6)
- TULP3 (TUB like protein 3)
- TYROBP (transmembrane immune signaling adaptor TYROBP)
- UBL7 (ubiquitin like 7)
- ULK4 (unc-51 like kinase 4)
- WARS1 (tryptophanyl-tRNA synthetase 1)
- WDR73 (WD repeat domain 73)
- ZC3H18 (zinc finger CCCH-type containing 18)

Genes annotated directly: enables, IBA (82):
SPOCD1, CNKSR3, RAPH1, LIN7A, THOC5, PEX3, ITSN1, EPS15L1, ORC4, A0A8D0P6A0, NIPSNAP2, VPS18, SH3D19, BAIAP2L1, LCP2, SORBS3, SPRYD3, RANBP9, VPS11, FGA, APBB1IP, SH3BGRL2, HCST, STRN4, PLS1,
SH3GL1, TRDN, PFDN2, IPCEF1, A0A8W4FLR3, STRIP2, COX7A1, SH3BGR, SH2D4B, NIPSNAP3A, RIMBP2, EPS15, NOSTRIN, EHD2, ILK, SH3GLB2, EHD3, REPS1, SH3KBP1, SPG11, TMED8, BAIAP2L2, WDR45, ARPC5L, REPS2,
CLNK, BECN2, SORBS2, SH3GL3, RANBP10, GOLGA5, HSH2D, EHD1, ARPC5, A0A8W4FIM7, NDC1, SH2D7, SNX31, SNX17, LIN7B, PDZD11, PHAX, COMMD1, A0A4X1VK25, LOC100737676, PEX14, INTS4, LOC100518097, EPC2, STRN,
CEP55, LCP1, INTS6L, TCHH, DTL, CNKSR2, PLS3

Identifier: GO:0030674
Synonyms: protein binding, bridging
Parent terms: is a molecular adaptor activity
Child terms with annotated genes: guanyl-nucleotide exchange factor adaptor activity (1); soluble NSF attachment protein activity (3); SNAP receptor activity (33); cytoskeletal adaptor activity (19); signaling adaptor activity (97); protein-membrane adaptor activity (47); ubiquitin-like protein reader activity (19); cargo adaptor activity (23); chromatin-protein adaptor activity (100); kinetochore adaptor activity (3); protein-RNA adaptor activity (25); molecular condensate scaffold activity (39); enzyme-substrate adaptor activity (145); autophagy cargo adaptor activity (5)
